Gene set: Lumbar hyperlordosis
Species: Homo sapiens
Database: Enrichr library DisGeNET
Set type: genes associated with a disease
Resource: https://www.disgenet.org

Genes (46):
SMARCAL1, TRAPPC2, MFN2, PRMT7, IHH, MED12, MYH7, ACAN, VPS13B, NAA10, SOX5, ARSB, ACTA1, LMX1B, COL6A2, NPR2, RAB3GAP2, BGN, SLC26A2, CLCF1, RYR1, COL11A2, SELENON, DDRGK1, DYM,
VCP, DAG1, TPM2, PLEC, RMRP, POMT1, HSD17B10, FGFR3, HACE1, COMP, FUCA1, COL2A1, CHST3, ADAMTS10, FBN1, HSPG2, MATN3, PIEZO2, BCOR, TPM3, ACP5
